Relations of Homo sapiens NLRP12 in curated interaction databases, through Pathway Commons

NLRP12 interacts with AARSD1 (IntAct) [PMID 25036637]; ACTB (IntAct) [PMID 32226298]; AKAP17A (IntAct) [PMID 32226298]; AKIP1 (IntAct) [PMID 32226298]; ALPL (IntAct) [PMID 32226298]; BAG6 (IntAct) [PMID 32226298]; BIRC3 (IntAct) [PMID 32226298]; CACYBP (IntAct) [PMID 25036637]; CAMLG (IntAct) [PMID 32226298]; CAP1 (IntAct) [PMID 32226298]; CD14 (IntAct) [PMID 32226298]; CDC37 (IntAct) [PMID 25036637]; CHST15 (IntAct) [PMID 32226298]; CORO1A (IntAct) [PMID 32226298]; CXCL8 (IntAct) [PMID 32226298]; DAZAP2 (IntAct) [PMID 32226298]; DDX5 (IntAct) [PMID 32226298]; DNAJA3 (IntAct) [PMID 32226298]; DNAJB1 (IntAct) [PMID 32226298]; DROSHA (IntAct) [PMID 32226298]; EIF3A (IntAct/BioGRID) [PMID 30021884]; FAF1 (BioGRID) [PMID 17046979]; FBN2 (IntAct) [PMID 32226298]; FERMT3 (IntAct) [PMID 32226298]; FKBP5 (IntAct) [PMID 25036637].
NLRP12 interacts with FKBPL (IntAct) [PMID 25036637]; FLNA (IntAct) [PMID 32226298]; FTH1 (IntAct) [PMID 32226298]; GLUL (IntAct) [PMID 32226298]; H2BC9 (IntAct/BioGRID) [PMID 30021884]; HAX1 (IntAct) [PMID 32226298]; HCK (IntAct) [PMID 32226298]; HLA-B (IntAct) [PMID 32226298]; HLA-C (IntAct) [PMID 32226298]; HSF2 (IntAct) [PMID 25036637]; HSP90AA1 (IntAct/BioGRID) [PMID 17947705, 25036637]; HSPA4 (BioGRID) [PMID 17947705]; HSPA8 (BioGRID) [PMID 17947705]; IRAK1 (BioGRID/HPRD) [PMID 16203735]; LGALS9B (IntAct) [PMID 32226298]; LRRC42 (IntAct) [PMID 32226298]; MLF1 (IntAct) [PMID 25036637]; MLF2 (IntAct) [PMID 25036637]; MT2A (IntAct) [PMID 32226298]; MYO1F (IntAct) [PMID 32226298]; NUDCD3 (IntAct) [PMID 25036637]; PRPF6 (IntAct) [PMID 32226298]; PSMD2 (IntAct) [PMID 25036637]; PTGES3L-AARSD1 (IntAct) [PMID 25036637]; PTPRE (IntAct) [PMID 32226298].
NLRP12 interacts with PXN (BIND) [PMID 15163412]; PYCARD (HPRD) [PMID 12019269]; PYDC2 (IntAct) [PMID 17178784]; RANBP9 (IntAct) [PMID 32226298]; RIGI (BioGRID) [PMID 32513696]; RPS20 (IntAct) [PMID 32226298]; SART1 (IntAct) [PMID 32226298]; SAT2 (IntAct) [PMID 32226298]; SECTM1 (IntAct) [PMID 32226298]; SGTA (IntAct) [PMID 25036637]; SH3BP2 (IntAct) [PMID 32226298]; SOD2 (IntAct) [PMID 32226298]; STIP1 (IntAct) [PMID 25036637]; STUB1 (IntAct) [PMID 25036637]; SUGT1 (IntAct) [PMID 25036637]; TLN1 (IntAct) [PMID 32226298]; TNRC6C (IntAct) [PMID 32226298]; TRAF3IP3 (IntAct) [PMID 32226298]; TRIM25 (BioGRID) [PMID 30902577]; TRIP4 (IntAct) [PMID 32226298]; TTC1 (IntAct) [PMID 25036637]; UBQLN1 (IntAct) [PMID 32226298]; UBQLN2 (IntAct) [PMID 32226298]; UBXN2B (IntAct) [PMID 32226298]; WAC (IntAct) [PMID 32226298].
NLRP12 interacts with ZNF426 (IntAct) [PMID 32226298].